Organism: Homo sapiens
Source: Enrichr library Rare Diseases GeneRIF Gene Lists
Set type: genes associated with a disease
Resource: https://www.ncbi.nlm.nih.gov/gene/about-generif

Genes (185):
MIB1, MT-TS1, BIRC2, TIA1, HSPB8, CAPN1, USP9X, HSPB1, IGHMBP2, GEMIN7, PRL, DMPK, STMN1, COIL, CSNK2A1, NCOR2, HSPB6, EDN1, COPA, SIGMAR1, DYNC1H1, BSCL2, REEP1, SNCA, FLVCR2,
KHDRBS1, HTT, SOD1, SCO2, PTEN, ATN1, ASAH1, ANKS1B, SMNDC1, GEMIN6, TGFBR2, AR, SRSF3, TIAL1, GEMIN4, SERF1A, PRMT5, C9orf72, VEGFA, CARM1, DCPS, IL10, GARS1, HNRNPC, OCLNP1,
IGF1R, SNRPC, TBCE, ASCC1, HINT1, VPS54, HSPG2, IGF1, SMN2, EXOSC8, CALCA, FXN, MTOR, SLC52A2, RBM7, PYGM, GFAP, SLC52A3, FHL1, ITCH, MPZ, MIR375, TRA2B, KY, SMN1,
DDX20, TRPV4, LIX1, VRK1, WRAP53, PLXND1, CKBE, TARDBP, CRP, DPP6, DNAJB2, GEMIN8, VAPB, NAIP, BAX, UCHL1, PLS3, ATXN8OS, GTF2H2, HSPBP1, PPP4R2, EXOSC3, GEMIN5, ANXA2, TFEB,
IL6, RNU1-1, SECISBP2, CCL2, FGF2, SNRNP70, CCR7, KLF7, CASP3, CEP126, SNUPN, UPF1, RBM10, PVR, MORC2, FMR1, HAP1, CHM, RAD51, CPLANE1, OCLN, LMNA, ATXN3, HNRNPA1, NCALD,
SNRPA, CCR5, SNRPD1, PAXIP1, NFE2L2, HECW1, BICD2, KDSR, KEAP1, DCTN1, MIR335, SRSF2, STRAP, STAT5A, MAP3K5, SNRPB, MIR9-1, U2AF2, SELENON, TBCD, SETX, SLC23A2, TK2, STUB1, CHCHD10,
BCL2L1, PPP4C, GLE1, SIN3A, TDRKH, CHMP2B, SUMO1, MYBBP1A, RYR1, EDNRA, FOXP1, GEMIN2, GDNF, PPP1CC, TIMM50, SQSTM1, HNRNPR, NRN1, AKT1, MAPT, HSPB3, NOLC1, AIFM1, CORO1C, IGF2,
SYNCRIP, ATXN1, HEXB, CCN2, UBA1, FUS, BAHCC1, RNU12-2P, HNRNPM, TGFB1

Gene set: Spinal muscular atrophy
